L-arginine biosynthetic process
Homo sapiens, Gene Ontology annotations

The chemical reactions and pathways resulting in the formation of arginine, 2-amino-5-(carbamimidamido)pentanoic acid.

Identifier: GO:0006526
Synonyms: arginine anabolism; arginine biosynthesis; arginine formation; arginine synthesis
Parent terms: is a arginine metabolic process; is a glutamate family amino acid biosynthetic process
Aspect: biological process
Evidence codes: IBA biological aspect of ancestor; IDA direct assay; IEA electronic annotation; IMP mutant phenotype

Genes annotated directly (4):
- ASS1 (argininosuccinate synthase 1): involved in, IMP PMID:18473344; IMP PMID:27287393; IMP PMID:8792870; IEA; 1 more
- ASL (argininosuccinate lyase): involved in, IDA PMID:11747432; IDA PMID:11747433; IEA; IBA
- OTC (ornithine transcarbamylase): involved in, IBA
- NAGS (N-acetylglutamate synthase): involved in, IEA; IBA
